Relations of Homo sapiens RUVBL2 in curated interaction databases, through Pathway Commons (part 2 of 2)

RUVBL2 interacts with NBEAL2 (IntAct) [PMID 29187380]; NCAM1 (BIND) [PMID 15829968]; NCAPG (BioGRID) [PMID 35831314]; NCBP1 (BioGRID) [PMID 35831314]; NCBP2 (IntAct) [PMID 32960270]; NCDN (BioGRID) [PMID 33961781, 35271311]; NCOA4 (BIND) [PMID 15829968]; NDN (BioGRID) [PMID 32529326]; NDRG1 (IntAct/BioGRID/HPRD) [PMID 17220478]; NEIL3 (BioGRID) [PMID 31980815]; NEK2 (BioGRID) [PMID 29863498]; NEK4 (IntAct/BioGRID) [PMID 25798074]; NEK6 (IntAct/BioGRID) [PMID 17353931]; NFKB1 (BIND/IntAct/BioGRID) [PMID 15829968, 25609649]; NFKB2 (BIND) [PMID 15829968]; NFKBIE (IntAct) [PMID 14743216]; NFRKB (IntAct/BioGRID/HPRD) [PMID 16230350, 17643375, 17721549, 28514442, 33961781, 35271311]; NFX1 (BioGRID) [PMID 31059266]; NIPBL (BioGRID) [PMID 31010829]; NIPSNAP2 (BioGRID) [PMID 35831314]; NKX2-1 (BioGRID) [PMID 28192407]; NME2 (IntAct/BioGRID) [PMID 17353931]; NOC3L (BIND) [PMID 15829968]; NOP58 (IntAct/BioGRID) [PMID 17636026, 17643375, 28561026, 33961781, 35271311]; NOPCHAP1 (BioGRID) [PMID 17643375, 28561026, 33961781, 35271311].
RUVBL2 interacts with NOS2 (BioGRID) [PMID 23438482]; NPM1 (DIP) [PMID 20080577]; NPRL2 (BioGRID) [PMID 27684187]; NR2C2 (BioGRID) [PMID 30463901]; NRF1 (BioGRID) [PMID 35831314]; NTPCR (BioGRID) [PMID 17643375]; NTRK1 (BioGRID) [PMID 25921289]; NUFIP1 (BioGRID) [PMID 17636026, 25404746, 35271311]; NUMA1 (BioGRID) [PMID 35271311]; NUP98 (BIND) [PMID 15829968]; NUPR1 (BioGRID) [PMID 32780723]; NXF1 (BioGRID) [PMID 22658674]; OBSL1 (BioGRID) [PMID 24711643]; OGT (BioGRID) [PMID 32994395]; ORC2 (IntAct) [PMID 20808282]; PAGE4 (BioGRID) [PMID 32698014]; PAIP1 (BioGRID) [PMID 35831314]; PAK1 (IntAct/BioGRID) [PMID 31980649]; PAK4 (IntAct) [PMID 29100370]; PAN2 (BioGRID) [PMID 23398456]; PARD6B (BioGRID) [PMID 35831314]; PARP1 (IntAct/BioGRID) [PMID 24463511, 35271311]; PC (BIND) [PMID 15829968]; PCBP1 (BioGRID) [PMID 17643375]; PCBP2 (BioGRID) [PMID 17643375].
RUVBL2 interacts with PCBP3 (BioGRID) [PMID 17643375]; PCNA (BioGRID) [PMID 12171929]; PDHA1 (IntAct/BioGRID) [PMID 29128334]; PDRG1 (BioGRID) [PMID 17643375, 33961781, 35271311]; PELP1 (BioGRID) [PMID 35831314]; PFDN2 (BioGRID) [PMID 28561026, 33961781, 35271311, 35831314]; PFDN6 (BioGRID) [PMID 17643375, 35271311]; PFKP (BIND) [PMID 15829968]; PGR (IntAct) [PMID 33846359]; PHAX (BioGRID) [PMID 35831314]; PHB1 (BioGRID) [PMID 27025967]; PHKA2 (BioGRID) [PMID 17643375]; PIH1D1 (IntAct/BioGRID) [PMID 17636026, 17643375, 24656813, 25404746, 26186194, 26711270 and 5 more]; PIK3AP1 (BIND) [PMID 15829968]; PLA2G4A (BioGRID) [PMID 22863883]; PLEKHA4 (BioGRID) [PMID 31091453]; PLEKHB1 (BIND) [PMID 15829968]; PLOD2 (IntAct/BioGRID) [PMID 17353931, 35271311]; PLSCR4 (IntAct) [PMID 16230350]; PMS2 (BioGRID) [PMID 17148452]; POLD1 (BioGRID) [PMID 27684187]; POLR1A (IntAct/BioGRID) [PMID 26496610]; POLR1C (BioGRID) [PMID 35271311]; POLR1D (BioGRID) [PMID 35271311]; POLR2A (BioGRID) [PMID 22939629, 28561026, 35271311].
RUVBL2 interacts with POLR2B (BioGRID) [PMID 17643375, 28561026, 35271311]; POLR2C (BioGRID) [PMID 35271311]; POLR2E (IntAct/BioGRID) [PMID 17643375, 20371770, 35271311, 35831314]; POLR2H (BioGRID) [PMID 17643375, 35271311]; POLR2K (BioGRID) [PMID 35271311]; POLR3A (IntAct/BioGRID) [PMID 28514442, 28561026, 33961781]; POLR3E (IntAct/BioGRID) [PMID 26496610]; PON2 (BioGRID) [PMID 17353931]; PPARG (BioGRID) [PMID 30699358]; PPP1CA (IntAct/BioGRID) [PMID 17643375, 28330616, 29669786, 35271311]; PPP1CC (IntAct/BioGRID) [PMID 24366813, 28330616, 30344098]; PPP1R3A (BioGRID) [PMID 24366813]; PPP6R2 (IntAct/BioGRID) [PMID 24255178]; PPP6R3 (BioGRID) [PMID 22863883]; PRC1 (BioGRID) [PMID 31586073]; PRCP (BIND) [PMID 15829968]; PRKAB1 (IntAct) [PMID 17353931]; PRKAB2 (IntAct) [PMID 24625528]; PRKDC (IntAct/DIP/BioGRID) [PMID 20080577, 20808282, 24463511, 25875766, 35271311]; PRKN (IntAct/BioGRID) [PMID 24244333, 25959826, 32929329, 35256949, 35509820]; PRMT1 (BioGRID) [PMID 34728620]; PRPF19 (DIP) [PMID 26503038]; PRPF31 (BioGRID) [PMID 35831314]; PRPF4 (BioGRID) [PMID 35831314]; PRPF8 (BioGRID) [PMID 28515276, 28561026, 34079125, 35271311].
RUVBL2 interacts with PSMA1 (BioGRID) [PMID 35831314]; PSMB6 (BioGRID) [PMID 35831314]; PSMC3 (BioGRID) [PMID 35831314]; PSMC5 (BioGRID) [PMID 35831314]; PSMD1 (BioGRID) [PMID 35831314]; PSMD10 (BioGRID) [PMID 35831314]; PSMD13 (BioGRID) [PMID 35831314]; PSMD3 (BioGRID) [PMID 35831314]; PSMD6 (BioGRID) [PMID 35831314]; PTGES3 (BioGRID) [PMID 35271311]; PYGM (BIND) [PMID 15829968]; RAD18 (BioGRID) [PMID 27377895]; RAD50 (IntAct) [PMID 20808282]; RAF1 (BioGRID) [PMID 36244648]; RAMP2 (HPRD) [PMID 16230350]; RANBP9 (BioGRID) [PMID 34383978, 35833506]; RASGRP2 (BIND) [PMID 15829968]; RBBP4 (DIP/BioGRID) [PMID 20080577, 35831314]; RBBP5 (BioGRID) [PMID 35831314]; RBBP7 (DIP/BioGRID) [PMID 20080577, 35831314]; RBL1 (BIND) [PMID 15829968]; RBM8A (IntAct/BioGRID) [PMID 20371770]; RBX1 (BioGRID) [PMID 35831314]; RCHY1 (BioGRID) [PMID 34091597]; RCOR1 (BioGRID) [PMID 35831314].
RUVBL2 interacts with RDM1 (IntAct/BioGRID) [PMID 26186194, 28514442]; RECQL4 (BioGRID) [PMID 29229926]; RELA (BIND/IntAct) [PMID 14743216, 15829968, 25957047]; REST (BioGRID) [PMID 27976729]; RET (BIND) [PMID 15829968]; RFC4 (BioGRID) [PMID 17643375]; RFC5 (BioGRID) [PMID 17643375]; RGS20 (IntAct/BioGRID) [PMID 17353931]; RICTOR (BioGRID) [PMID 28561026, 35973513]; RIN3 (IntAct/BioGRID) [PMID 32552912]; RIOK1 (BioGRID) [PMID 21081503]; RIOK3 (IntAct/BioGRID) [PMID 17353931]; RIPK3 (IntAct) [PMID 14743216]; RIPK4 (BioGRID) [PMID 29435596]; RMC1 (IntAct/BioGRID) [PMID 33144569]; RNF113A (BioGRID) [PMID 35819319]; RNF146 (IntAct) [PMID 21799911]; RNF2 (BioGRID) [PMID 24457600]; RNF43 (BioGRID) [PMID 35676246]; RNF8 (IntAct/DIP/BioGRID) [PMID 26503038, 35831895]; RNH1 (BioGRID) [PMID 35831314]; RO60 (BioGRID) [PMID 35831314]; RPA1 (BioGRID) [PMID 24332808]; RPA2 (BioGRID) [PMID 24332808]; RPA3 (BioGRID) [PMID 24332808].
RUVBL2 interacts with RPAP2 (BioGRID) [PMID 17643375, 33961781, 35271311]; RPAP3 (IntAct/BioGRID) [PMID 17643375, 19180575, 19450687, 25036637, 28561026, 29662061 and 4 more]; RPL38 (BioGRID) [PMID 17643375]; RPL9 (BioGRID) [PMID 35831314]; RPL9P7 (BioGRID) [PMID 35831314]; RPL9P8 (BioGRID) [PMID 35831314]; RPS11 (IntAct/BioGRID) [PMID 17353931]; RPS2 (BioGRID) [PMID 17643375]; RPS27 (BioGRID) [PMID 35271311]; RPS27A (BioGRID) [PMID 35271311]; RPS4X (BioGRID) [PMID 17643375]; RPS6KB2 (BioGRID) [PMID 25324306]; RRM1 (BIND) [PMID 15829968]; RUVBL1 (IntAct/DIP/BioGRID/HPRD) [PMID 10524211, 10966108, 11080158, 12963728, 14615539, 14966270 and 32 more]; SCARNA22 (BioGRID) [PMID 22751105]; SDHA (IntAct/BioGRID) [PMID 29128334]; SEC23IP (BioGRID) [PMID 35831314]; SENP1 (BioGRID) [PMID 16699503, 20603076]; SENP2 (BioGRID) [PMID 29969578]; SENP6 (BioGRID) [PMID 16699503, 20603076]; SETD1A (BioGRID) [PMID 31076518]; SF1 (BIND) [PMID 15829968]; SFN (BioGRID) [PMID 35831314]; SHC1 (BioGRID) [PMID 19380743]; SHQ1 (BioGRID) [PMID 28561026, 33961781, 35271311].
RUVBL2 interacts with SIRT6 (BioGRID) [PMID 24169447]; SKP1 (BioGRID) [PMID 35831314]; SKP2 (HPRD) [PMID 14615539]; SLC1A2 (BIND) [PMID 15829968]; SLC25A1 (BioGRID) [PMID 27684187]; SLC3A2 (BIND) [PMID 15829968]; SLC6A5 (BIND) [PMID 15829968]; SLC7A6OS (BioGRID) [PMID 28561026]; SLFN11 (BioGRID) [PMID 33863777]; SLK (BioGRID) [PMID 35271311]; SMAP2 (BioGRID) [PMID 29395067]; SMARCA5 (BioGRID) [PMID 22939629, 35271311]; SMARCAD1 (BioGRID) [PMID 21549307]; SMC2 (BioGRID) [PMID 35831314]; SMC4 (BioGRID) [PMID 35831314]; SMG1 (IntAct/BioGRID) [PMID 20371770]; SMG8 (IntAct) [PMID 20371770]; SMG9 (IntAct) [PMID 20371770]; SNAI1 (BioGRID) [PMID 29331416]; SNCA (BioGRID) [PMID 36634849]; SNIP1 (BioGRID) [PMID 30404004]; SNRNP200 (BioGRID) [PMID 28561026, 35271311]; SNRPD2 (BioGRID) [PMID 35831314]; SNW1 (IntAct/BioGRID) [PMID 20467437]; SNX1 (BioGRID) [PMID 26344197].
RUVBL2 interacts with SNX2 (BioGRID) [PMID 26344197]; SOD1 (IntAct/BioGRID) [PMID 29128334]; SOX2 (BioGRID) [PMID 21532573]; SPAG9 (BioGRID) [PMID 35831314]; SPI1 (BIND) [PMID 15829968]; SPRTN (BioGRID) [PMID 33567341]; SRCAP (IntAct/BioGRID/HPRD) [PMID 15647280, 16230350, 17643375, 22939629, 24463511, 28514442 and 4 more]; SREBF1 (BioGRID) [PMID 20534441]; SRRM2 (BioGRID) [PMID 16159877]; SSRP1 (IntAct) [PMID 24463511]; STAP1 (HPRD) [PMID 14615539]; STAU1 (BioGRID) [PMID 36232890]; STIP1 (BioGRID) [PMID 33239621]; STK40 (BioGRID) [PMID 28089446]; STOM (BioGRID) [PMID 10524211]; STRAP (BioGRID) [PMID 35831314]; STRN3 (IntAct/BioGRID) [PMID 24366813]; SUGP2 (BioGRID) [PMID 28561026]; SUGT1 (BioGRID) [PMID 35271311]; SUPT16H (IntAct) [PMID 24463511]; SUPT6H (BioGRID) [PMID 33961781]; SUV39H1 (BioGRID) [PMID 20603076]; SUZ12 (BioGRID) [PMID 24457600]; SYNCRIP (IntAct) [PMID 20808282]; SYT8 (BIND) [PMID 15829968].
RUVBL2 interacts with TAB2 (IntAct) [PMID 14743216]; TAF4 (BioGRID) [PMID 35831314]; TAF6 (BioGRID) [PMID 35831314]; TAF7 (BioGRID) [PMID 35831314]; TAF9 (BioGRID) [PMID 17636026]; TANGO6 (BioGRID) [PMID 28561026, 35271311]; TARDBP (BioGRID) [PMID 20020773]; TASOR2 (BIND) [PMID 15829968]; TBC1D7 (BioGRID) [PMID 28561026]; TBK1 (IntAct/BioGRID) [PMID 14743216, 29395067, 37506885]; TBP (BioGRID) [PMID 11080158]; TBRG1 (BioGRID) [PMID 35271311]; TCF3 (IntAct) [PMID 16230350]; TCF7L2 (BIND) [PMID 15829968]; TCN1 (BIND) [PMID 15829968]; TELO2 (IntAct/BioGRID) [PMID 17643375, 20801936]; TERC (IntAct/BioGRID) [PMID 18358808]; TERT (IntAct/BioGRID/HPRD) [PMID 18358808]; TFPT (IntAct/BioGRID) [PMID 17643375, 17721549, 28514442, 33961781]; TGFB1 (BioGRID) [PMID 27684187]; TIPARP (BioGRID) [PMID 35439318]; TM9SF3 (BIND) [PMID 15829968]; TMEM41B (BIND) [PMID 15829968]; TMOD2 (BioGRID) [PMID 26344197]; TMOD3 (BioGRID) [PMID 26344197].
RUVBL2 interacts with TMPO (BioGRID) [PMID 28902428]; TNFRSF14 (IntAct) [PMID 17353931]; TNFSF13 (BioGRID) [PMID 33961781]; TNFSF14 (BioGRID) [PMID 33961781]; TNIK (IntAct) [PMID 17353931]; TNIP2 (BioGRID) [PMID 27609421]; TNPO1 (BioGRID) [PMID 35831314]; TOP2A (BioGRID) [PMID 35271311]; TPR (DIP) [PMID 26503038]; TRAF2 (IntAct) [PMID 14743216]; TRAF6 (IntAct) [PMID 17353931]; TRIM25 (IntAct) [PMID 22810585]; TRIM28 (BioGRID) [PMID 17643375, 25882849, 29955894, 32068487, 35831314]; TRIM29 (BioGRID) [PMID 26095369, 26381412]; TRIM5 (BIND) [PMID 15829968]; TRIM6 (BIND) [PMID 15829968]; TRIM67 (BioGRID) [PMID 36215168]; TRIP4 (BioGRID) [PMID 27684187]; TROAP (HPRD) [PMID 16230350]; TRRAP (IntAct/BioGRID/HPRD) [PMID 12963728, 14966270, 15647280, 16230350, 24463511, 26496610 and 4 more]; TSC1 (BioGRID) [PMID 28561026]; TSC2 (BioGRID) [PMID 28561026]; TSPAN32 (BIND) [PMID 15829968]; TSSC4 (BioGRID) [PMID 28561026]; TTC27 (BioGRID) [PMID 35271311].
RUVBL2 interacts with TTI1 (IntAct/BioGRID) [PMID 17643375, 20371770, 20801936, 28561026, 35271311]; TTI2 (IntAct/BioGRID) [PMID 17643375, 20801936, 28561026]; TUBA1A (IntAct) [PMID 27291054]; TUBA1B (BioGRID) [PMID 35831314]; TUBA4A (BioGRID) [PMID 26344197]; TUBB3 (IntAct) [PMID 27291054]; TXLNA (BioGRID) [PMID 26344197]; TXNIP (BioGRID) [PMID 29378950, 31669268]; TYK2 (IntAct/BioGRID) [PMID 25852190]; U2AF2 (BioGRID) [PMID 35831314]; UBC (BioGRID) [PMID 16196087]; UBE2I (DIP) [PMID 18087039]; UBE2L6 (BioGRID) [PMID 27684187]; UBE2M (BioGRID) [PMID 28581483]; UBE2O (BioGRID) [PMID 36273042]; UBQLN2 (BioGRID) [PMID 30442662]; UBR5 (BioGRID) [PMID 33777788]; UBXN6 (BioGRID) [PMID 22337587]; UCHL5 (IntAct/BioGRID) [PMID 17643375, 17721549, 18922472, 28514442, 33961781, 35271311 and 1 more]; UFL1 (BioGRID) [PMID 32807901]; UPF1 (IntAct/BioGRID) [PMID 20371770, 28561026]; UPF2 (IntAct) [PMID 20371770]; UQCRC1 (IntAct/BioGRID) [PMID 17353931]; URI1 (IntAct/BioGRID/HPRD) [PMID 14615539, 15923622, 17643375, 23667685, 27780869, 28514442 and 5 more]; USP10 (BioGRID) [PMID 32382008].
RUVBL2 interacts with USP15 (BioGRID) [PMID 35831314]; USP39 (BioGRID) [PMID 26344197]; USP7 (IntAct/BioGRID) [PMID 17353931]; UVRAG (BIND) [PMID 15829968]; UXT (IntAct/BioGRID) [PMID 14615539, 17643375, 28514442, 31738558, 33961781, 35271311]; VAT1 (BioGRID) [PMID 35831314]; VCAM1 (IntAct/BioGRID) [PMID 19738201, 22623428]; VCP (BioGRID) [PMID 23443559]; VIM (BIND) [PMID 15829968]; VIRMA (BioGRID) [PMID 29507755]; VPS72 (IntAct/BioGRID/HPRD) [PMID 15647280, 16230350, 22939629, 24463511, 28514442, 29028833 and 3 more]; WAPL (BioGRID) [PMID 28561026]; WDCP (IntAct/BioGRID) [PMID 17353931, 18218781, 28514442, 28561026, 33961781, 35271311]; WDR5 (IntAct/BioGRID) [PMID 15960975, 33022573, 35831314]; WDTC1 (BioGRID) [PMID 37689310]; WEE1 (BIND) [PMID 15829968]; WWP2 (BioGRID) [PMID 31048545]; XPO1 (BioGRID) [PMID 26673895]; XRCC5 (IntAct/DIP/BioGRID) [PMID 20080577, 24463511, 35271311]; XRCC6 (IntAct/DIP) [PMID 20080577, 24463511]; YEATS2 (BioGRID) [PMID 35271311]; YEATS4 (IntAct/BioGRID/HPRD) [PMID 12963728, 14966270, 15647280, 16230350, 17643375, 24463511 and 4 more]; YIF1A (HPRD) [PMID 12963728]; YWHAE (BioGRID) [PMID 20462248]; YWHAG (BioGRID) [PMID 35831314].
RUVBL2 interacts with YWHAQ (BioGRID) [PMID 15161933]; YWHAZ (IntAct) [PMID 15161933]; YY1 (IntAct/BioGRID) [PMID 17721549, 18026119, 22210892, 24990942, 27705803, 28514442 and 4 more]; ZBTB38 (BioGRID) [PMID 29490077]; ZBTB7A (BioGRID) [PMID 26446488]; ZC3H18 (BioGRID) [PMID 29298432]; ZDHHC5 (IntAct) [PMID 31402609]; ZNF335 (IntAct) [PMID 19131338]; ZNF462 (IntAct/BioGRID) [PMID 27705803]; ZNHIT1 (IntAct/BioGRID/HPRD) [PMID 15647280, 16230350, 24463511, 28514442, 28561026, 33961781 and 2 more]; ZNHIT2 (IntAct/BioGRID) [PMID 17643375, 28514442, 28561026, 33961781, 35271311]; ZNHIT6 (BioGRID) [PMID 35271311]; ZNRD2 (IntAct/BioGRID) [PMID 17353931, 26344197]; ZPR1 (BIND) [PMID 15829968]; ZRANB1 (BioGRID) [PMID 35944360]; ZZZ3 (BioGRID) [PMID 35271311].
RUVBL2 is in a complex with ACTB (IntAct/CORUM) [PMID 11509179, 12963728, 14681455, 14966270, 15647280, 27153538]; ACTL6A (IntAct/CORUM) [PMID 10882073, 10966108, 11509179, 11839798, 12963728, 14681455 and 17 more]; ACTR5 (IntAct/CORUM) [PMID 14681455, 16230350, 20971067, 21303910, 23979016, 24792115 and 5 more]; ACTR6 (IntAct/CORUM) [PMID 14681455, 15647280, 16634648, 17101442, 25176633]; ACTR8 (IntAct/CORUM) [PMID 14681455, 16230350, 20971067, 21303910, 23979016, 24792115 and 5 more]; BRD8 (IntAct/CORUM) [PMID 12963728, 14681455, 14966270, 15647280, 16387653, 27153538]; CUL1 (CORUM) [PMID 14615539]; DMAP1 (IntAct/CORUM) [PMID 12963728, 14681455, 14966270, 15647280, 16387653, 16634648 and 3 more]; DNAAF2 (IntAct) [PMID 14681455, 29844425]; EAF2 (CORUM) [PMID 15647280]; EP400 (IntAct/CORUM) [PMID 11509179, 12963728, 14681455, 14966270, 15647280, 16387653 and 1 more]; EPC1 (IntAct/CORUM) [PMID 12963728, 14681455, 14966270, 15647280, 16387653, 27153538]; EPC2 (IntAct/CORUM) [PMID 12963728, 14681455, 14966270, 15647280, 16387653, 27153538]; H2AZ1 (CORUM) [PMID 15647280]; ING3 (IntAct/CORUM) [PMID 12963728, 14681455, 14966270, 15647280, 16387653, 27153538]; INO80 (IntAct/CORUM) [PMID 14681455, 16230350, 20971067, 21303910, 23979016, 24792115 and 5 more]; INO80B (IntAct/CORUM) [PMID 14681455, 16230350, 20971067, 21303910, 23979016, 24792115 and 5 more]; INO80C (IntAct/CORUM) [PMID 14681455, 16230350, 20971067, 21303910, 23979016, 24792115 and 5 more]; INO80D (IntAct/CORUM) [PMID 14681455, 16230350, 20971067, 21303910, 23979016, 24792115 and 5 more]; INO80E (IntAct/CORUM) [PMID 14681455, 16230350, 20971067, 21303910, 23979016, 24792115 and 5 more]; KAT5 (IntAct/CORUM) [PMID 10966108, 12963728, 14681455, 14966270, 15647280, 16387653 and 1 more]; MBTD1 (IntAct) [PMID 12963728, 14681455, 14966270, 15647280, 27153538]; MCRS1 (IntAct/CORUM) [PMID 14681455, 16230350, 20971067, 21303910, 23979016, 24792115 and 5 more]; MEAF6 (IntAct/CORUM) [PMID 12963728, 14681455, 14966270, 15647280, 16387653, 27153538]; MORF4L1 (IntAct/CORUM) [PMID 12963728, 14681455, 14966270, 15647280, 16387653, 27153538].
RUVBL2 is in a complex with MORF4L2 (IntAct/CORUM) [PMID 12963728, 14681455, 14966270, 15647280, 27153538]; MRGBP (IntAct/CORUM) [PMID 12963728, 14681455, 14966270, 15647280, 27153538]; MYC (CORUM) [PMID 10882073, 11839798]; NFRKB (IntAct/CORUM) [PMID 14681455, 16230350, 20971067, 21303910, 23979016, 24792115 and 5 more]; PFDN2 (CORUM) [PMID 14615539]; PIH1D1 (IntAct) [PMID 14681455, 29662061, 31738558]; PIH1D2 (IntAct) [PMID 14681455, 29844425, 31738558]; POLR2E (CORUM) [PMID 14615539]; RPAP3 (IntAct) [PMID 14681455, 29662061, 29844425, 31738558]; RUVBL1 (IntAct/CORUM) [PMID 10882073, 10966108, 11509179, 11839798, 12963728, 14615539 and 21 more]; SKP1 (CORUM) [PMID 14615539]; SKP2 (CORUM) [PMID 14615539]; SPAG1 (IntAct) [PMID 14681455, 29844425, 31738558]; SRCAP (IntAct/CORUM) [PMID 14681455, 14966270, 15647280, 16634648, 17101442, 25176633]; STAP1 (CORUM) [PMID 14615539]; TCF3 (CORUM) [PMID 16230350]; TFPT (IntAct) [PMID 14681455, 20971067, 21303910, 23979016, 24792115, 25016522 and 4 more]; TRRAP (IntAct/CORUM) [PMID 10882073, 10966108, 11509179, 11839798, 12963728, 14681455 and 4 more]; UCHL5 (IntAct) [PMID 14681455, 20971067, 21303910, 23979016, 24792115, 25016522 and 4 more]; URI1 (CORUM) [PMID 14615539]; VPS72 (IntAct/CORUM) [PMID 12963728, 14681455, 14966270, 15647280, 16634648, 17101442 and 2 more]; YEATS4 (IntAct/CORUM) [PMID 12963728, 14681455, 14966270, 15647280, 16387653, 16634648 and 3 more]; YY1 (IntAct) [PMID 14681455, 20971067, 21303910, 23979016, 24792115, 25016522 and 4 more]; ZNHIT1 (IntAct/CORUM) [PMID 14681455, 15647280, 16634648, 17101442, 25176633].